developmental process
Bos taurus, Gene Ontology annotations

A biological process whose specific outcome is the progression of an integrated living unit: an anatomical structure (which may be a subcellular structure, cell, tissue, or organ), or organism over time from an initial condition to a later condition.

Identifier: GO:0032502
Parent terms: is a biological_process
Child terms with annotated genes: developmental process involved in reproduction (372); anatomical structure morphogenesis (898); developmental maturation (117); developmental induction (9); dedifferentiation (3); anatomical structure arrangement (8); developmental growth (100); anatomical structure formation involved in morphogenesis (344); anatomical structure development (2364); cellular developmental process (1573); anatomical structure regression (6); maintenance of cell number (33)
Aspect: biological process
Further genes annotated only to more specific terms: 2572
Evidence codes: IBA biological aspect of ancestor; IEA electronic annotation; ISS sequence or structural similarity

Genes annotated directly (2):
- COLEC11 (collectin subfamily member 11): involved in, ISS
- NSRP1 (nuclear speckle splicing regulatory protein 1): involved in, IEA; ISS

Genes annotated directly: involved in, IEA (26):
BMP6, TBX4, RARRES2, CHRDL2, IL6R, CHRDL1, RB1, PPARGC1A, TBX5, SMAD3, SOX10, PNLDC1, MAST1, ACVR2A, SMAD5, SLC12A5, BMP8B, SMAD9, MAST2, BMP5, SOCS1, BMP8A, TLE6, SMAD1, ACVR2B,
SOX21

Genes annotated directly: involved in, IBA (12):
BHLHA9, COMT, FERD3L, MKKS, PTF1A, SCX, SLC7A6OS, TCF21, TCF23, TCF24, TOMT, TWIST1
